Organism: Homo sapiens
Source: DGIdb

Targets (97):
- EGFR (epidermal growth factor receptor): DTC
- FRK (fyn related Src family tyrosine kinase): DTC
- MAPK9 (mitogen-activated protein kinase 9): DTC
- CLK4 (CDC like kinase 4): DTC
- IKBKE (inhibitor of nuclear factor kappa B kinase subunit epsilon): DTC
- MAP4K2 (mitogen-activated protein kinase kinase kinase kinase 2): DTC
- MAP4K4 (mitogen-activated protein kinase kinase kinase kinase 4): DTC
- PAK4 (p21 (RAC1) activated kinase 4): DTC
- ROCK2 (Rho associated coiled-coil containing protein kinase 2): DTC
- MAPK12 (mitogen-activated protein kinase 12): DTC
- PRKAA1 (protein kinase AMP-activated catalytic subunit alpha 1): DTC
- HIPK4 (homeodomain interacting protein kinase 4): DTC
- SLK (STE20 like kinase): DTC
- TAOK1 (TAO kinase 1): DTC
- CSNK1G2 (casein kinase 1 gamma 2): DTC
- WEE1 (WEE1 G2 checkpoint kinase): DTC
- MKNK2 (MAPK interacting serine/threonine kinase 2): DTC
- FER (FER tyrosine kinase): DTC
- CSF1R (colony stimulating factor 1 receptor): DTC
- MAP3K20 (mitogen-activated protein kinase kinase kinase 20): DTC
- EPHA2 (EPH receptor A2): DTC
- STK17A (serine/threonine kinase 17a): DTC
- PDPK1 (3-phosphoinositide dependent protein kinase 1): DTC
- GSK3A (glycogen synthase kinase 3 alpha): DTC
- MET (MET proto-oncogene, receptor tyrosine kinase): DTC
- LCK (LCK proto-oncogene, Src family tyrosine kinase): DTC
- GSK3B (glycogen synthase kinase 3 beta): DTC
- PHKG2 (phosphorylase kinase catalytic subunit gamma 2): DTC
- INSR (insulin receptor): DTC
- CAMK2G (calcium/calmodulin dependent protein kinase II gamma): DTC
- LYN (LYN proto-oncogene, Src family tyrosine kinase): DTC
- CDK5 (cyclin dependent kinase 5): DTC
- RPS6KB1 (ribosomal protein S6 kinase B1): DTC
- ROS1 (ROS proto-oncogene 1, receptor tyrosine kinase): DTC
- CYP2D6 (cytochrome P450 family 2 subfamily D member 6 (gene/pseudogene)): DTC
- BRSK1 (BR serine/threonine kinase 1): DTC
- FGFR1 (fibroblast growth factor receptor 1): DTC
- LTK (leukocyte receptor tyrosine kinase): DTC
- MAPK8 (mitogen-activated protein kinase 8): DTC
- DYRK1A (dual specificity tyrosine phosphorylation regulated kinase 1A): DTC
- TNK2 (tyrosine kinase non receptor 2): DTC
- CSNK2A1 (casein kinase 2 alpha 1): DTC
- CHEK2 (checkpoint kinase 2): DTC
- RET (ret proto-oncogene): DTC
- PLK4 (polo like kinase 4): DTC
- JAK2 (Janus kinase 2): DTC
- FGFR3 (fibroblast growth factor receptor 3): DTC
- RPS6KA3 (ribosomal protein S6 kinase A3): DTC
- YES1 (YES proto-oncogene 1, Src family tyrosine kinase): DTC
- TYK2 (tyrosine kinase 2): DTC
- ITK (IL2 inducible T cell kinase): DTC
- AURKC (aurora kinase C): inhibitor; ChEMBL
- PKN2 (protein kinase N2): DTC
- AKT1 (AKT serine/threonine kinase 1): DTC
- BLK (BLK proto-oncogene, Src family tyrosine kinase): DTC
- HIPK2 (homeodomain interacting protein kinase 2): DTC
- CSNK1A1 (casein kinase 1 alpha 1): DTC
- CAMK2D (calcium/calmodulin dependent protein kinase II delta): DTC
- SGK2 (serum/glucocorticoid regulated kinase 2): DTC
- TBK1 (TANK binding kinase 1): DTC
- FYN (FYN proto-oncogene, Src family tyrosine kinase): DTC
- AURKB (aurora kinase B): inhibitor; ChEMBL, DTC
- CSNK1G1 (casein kinase 1 gamma 1): DTC
- CDK1 (cyclin dependent kinase 1): DTC
- STK3 (serine/threonine kinase 3): DTC
- CYP3A4 (cytochrome P450 family 3 subfamily A member 4): DTC
- KIT (KIT proto-oncogene, receptor tyrosine kinase): DTC
- ABL1 (ABL proto-oncogene 1, non-receptor tyrosine kinase): DTC
- CAMK2A (calcium/calmodulin dependent protein kinase II alpha): DTC
- JAK3 (Janus kinase 3): DTC
- NTRK3 (neurotrophic receptor tyrosine kinase 3): DTC
- CAMK2B (calcium/calmodulin dependent protein kinase II beta): DTC
- MAP4K5 (mitogen-activated protein kinase kinase kinase kinase 5): DTC
- DAPK3 (death associated protein kinase 3): DTC
- CHEK1 (checkpoint kinase 1): DTC
- ROCK1 (Rho associated coiled-coil containing protein kinase 1): DTC
- SYK (spleen associated tyrosine kinase): DTC
- NEK2 (NIMA related kinase 2): DTC
- CLK2 (CDC like kinase 2): DTC
- CYP2C19 (cytochrome P450 family 2 subfamily C member 19): DTC
- SRC (SRC proto-oncogene, non-receptor tyrosine kinase): DTC
- MARK3 (microtubule affinity regulating kinase 3): DTC
- PRKD2 (protein kinase D2): DTC
- FLT1 (fms related receptor tyrosine kinase 1): DTC
- CSNK1D (casein kinase 1 delta): DTC
- CYP2C9 (cytochrome P450 family 2 subfamily C member 9): DTC
- AURKA (aurora kinase A): inhibitor; ChEMBL, DTC
- IRAK1 (interleukin 1 receptor associated kinase 1): DTC
- IRAK4 (interleukin 1 receptor associated kinase 4): DTC
- PRKD3 (protein kinase D3): DTC
- NEK4 (NIMA related kinase 4): DTC
- FLT3 (fms related receptor tyrosine kinase 3): DTC
- PDGFRA (platelet derived growth factor receptor alpha): DTC
- CDK2 (cyclin dependent kinase 2): DTC
- CDC7 (cell division cycle 7): DTC
- PRKACA (protein kinase cAMP-activated catalytic subunit alpha): DTC
- KDR (kinase insert domain receptor): inhibitor; ChEMBL, DTC

Compound: CYC-116
